Organism: Bos taurus
Source: Gene Ontology annotations
Aspect: molecular function
Evidence codes: IEA electronic annotation

Genes annotated directly (1):
- SLC41A1 (solute carrier family 41 member 1): enables, IEA

GO term: magnesium:sodium antiporter activity
Catalysis of the reaction: Na+(in) + Mg2+(out) = Na+(out) + Mg2+(in).
Identifier: GO:0061768
Parent terms: is a sodium ion transmembrane transporter activity; is a magnesium ion transmembrane transporter activity; is a metal cation:monoatomic cation antiporter activity
